Organism: Arabidopsis thaliana
Source: Gene Ontology annotations
Aspect: biological process
Evidence codes: IDA direct assay; IEA electronic annotation; IMP mutant phenotype

Genes annotated directly (3):
- AT1G51340 (MATE efflux family protein): involved in, IMP PMID:18826429
- FRD3 (MATE efflux family protein): involved in, IEA
- mSFC1 (Mitochondrial substrate carrier family protein): acts upstream of or within, IDA PMID:32329787

GO term: citrate transport
The directed movement of citrate, 2-hydroxy-1,2,3-propanetricarboxylate, into, out of or within a cell, or between cells, by means of some agent such as a transporter or pore.
Identifier: GO:0015746
Parent terms: is a tricarboxylic acid transport
